# GTEx Stomach 20-29 vs 50-59

Organism: Homo sapiens
Source: Enrichr library GTEx Aging Signatures 2021
Set type: genes differentially expressed between older and younger samples
Resource: https://gtexportal.org/

Up-regulated or higher (250):
ABCB5 ABCC12 ACY3 AGR2 ALDOB AMY2A ANKRD22 ANXA10 AP1M2 AQP4 ARHGAP40 ARSFP1 ASB11 ASNSP3 ATP13A4 ATP13A5 ATP4A ATP4B B3GAT1 B3GAT1-DT B4GALNT2 B4GALNT3 BCL2L14 BHLHA15 BNIP5
BPIFB1 C1orf116 C1orf210 C9orf152 CAPN13 CAPN8 CAPZA3 CASC9 CBLC CBLIF CCKAR CCNO CD24 CDH1 CDKN2A CELA3A CELA3B CFC1 CHGA CHIA CLDN18 CLIC6 CLPS CLUL1 COL2A1
COL6A5 CPA2 CTSE CXCL17 CYP2C18 CYP2C19 CYP2C8 CYP2C9 CYP3A5 CYP4A11 DAZ1 DEFB1 DNASE2B DSG2-AS1 DUOX1 EHF ELAPOR1 ENPP7P11 ENTPD8 EPCAM EPN3 EPS8L3 ERN2 ESRP1 ESRRB
ESRRG ETNPPL EYA4 FA2H FAM230C FAM3B FBP2 FCRL5 FGA FGB FGG FOLR1 FOXA1 FOXA2 FOXA3 FRMD1 FUT9 FXYD4 GATA4 GATA6-AS1 GC GDF15 GGT6 GHRL GJB1
GOLT1A GP2 GRB7 GRHL2 GSTA1 GUCA1C GUCA2B HAPLN1 HCAR1 HEPACAM2 HMGB3P27 HMGCS2 HNF1A-AS1 HNF1B HNF4A HNF4G HSD17B2 INAVA IRX2 IRX3 IRX5 ITGB6 JCHAIN KC6 KCNE2
KCNJ13 KCNJ16 KDF1 KIF12 KLHDC7A KLHDC8A KLK11 LGALS9B LGALS9C LHX5 LINC00261 LINC00659 LINC00836 LINC00967 LINC02532 LIPF LIPH LIPM LOC100420119 LOC101928881 LOC389602 LRRC31 LYPD6B MIR200CHG MNX1
MOGAT1 MS4A8 MSLN MT1H MUC6 MYCL MYH13 MYRF MZB1 NKX2-2 NKX6-3 NR0B2 NR2E1 OCLN ODAM OTX1 OVOL1 OVOL2 PALM3 PDILT PDX1 PGA3 PGA4 PGA5 PGC
PHGR1 PIGR PIK3C2G PKHD1 PNLIP POU2AF1 POU5F1 PPP1R13B-DT PRDM16-DT PRR15L PRRT1B PRSS1 PRSS16 PRSS22 PRSS8 PSCA PSMC1P7 PTF1A RAB25 RAP1GAP RASSF6 RBBP8NL RBPJL REG1B RFX6
RMST RNF128 RORC RP1 RPL7AP26 RPS15AP26 SACK1B SALL1 SCNN1A SERPINA4 SHH SLC14A1 SLC26A9 SLC44A4 SLC60A1 SLC9A2 SLC9A3 SLC9A4 SMIM11 SMIM22 SMIM24 SOWAHA SOWAHB SOX21-AS1 SPDEF
SPINK1 SPINT1-AS1 SSTR5-AS1 STX19 SULT1C2 SULT1C5P SULT1E1 SULT2A1 SYT13 TCN1 TFCP2L1 TFR2 TJP3 TM4SF5 TMEM125 TMEM171 TMEM238L TMPRSS2 TMPRSS3 TRIM31 TRIM50 TRPV6 TTC6 VSIG1 VSIG2

Down-regulated or lower (250):
GAL, PRRT4, TSPAN2, FRRS1L, LINC01686, PHOX2B, TUBB6, ZPBP, MORN5, CXCR1, MKI67, MLNR, MIR124-1HG, HSPB3, CCR1, CHRDL2, TNC, CSF3, ANKRD63, RPL6P20, GPR84, ANKRD7, SMYD1, LOC283387, LINC00189,
FGF18, LRRC43, IL19, FPR1, TREML3P, TRPC4, IL6, MEI4, MEDAG, CSPG5, JPH1, HHATL-AS1, NIBAN1, LINC01303, IL4I1, PTGES3L, ADRA1D, CIDEA, LILRB3, FOLR3, PGM5-AS1, NEFH, RNF126P1, MAPK4, SUSD5,
H19, NOC2LP1, CCIN, TAC3, LUCAT1, CYP7A1, FPR2, NIPAL4, MMP12, CHRNA3, PRND, SEL1L2, PPFIA4, KRT24, ADAMTS9-AS1, PLA2G2A, DEPDC1, SELE, HAS1, CH25H, ADIPOQ, CR1, PLA2G2D, ADAM11, EPHA7,
GRPR, RIIAD1, GH1, CEBPE, ZCCHC12, PLA2G2C, TXNDC2, NRXN2, SACK1D, CEP55, ASPM, LINC01778, PI15, MTUS2, LOC102725254, RPL21P117, FGF14-AS2, CALCA, LINC01016, PIMREG, LMNTD1, SERPINB13, ADISSP, LOC400553, HK3,
MCEMP1, KCNE5, FAM43B, S100A9, IL13RA2, TSHB, SLC8A2, ESPL1, UNC45B, RANBP3-DT, HCP5B, TACR2, CD300E, PCP4L1, RNF150, CCR7, PPP1R42, PCDH11X, SMPX, LYPD2, HPSE2, KCNA5, ALDH1B1, PSD, LOC728488,
RNY1, SLC6A2, EPHB1, RNASE2, KCNF1, TWIST1, RPS2P48, SLURP2, TOP2A, CPLX3, TAFA4, LINC00639, OLAH, FPR3, LOC100419170, CENPA, SH2D5, IGFBPL1, IQCJ-SCHIP1, GDF5, EDN3, CCL7, C14orf39, LINC02432, CCL2,
CAMP, MEOX1, NEIL3, PROK1, ECEL1, MBNL1-AS1, THBS1, UBXN10, STON1-GTF2A1L, SIGLEC14, REN, FLNC, OR51E2, CHRM2, DLX3, TMEM252, TRARG1, DPP6, MNDA, SOX11, COL24A1, CLEC5A, NPC1L1, COL19A1, RTL3,
FCN1, CD109-AS1, NPTX1, UBE2C, TOMM20L, LINC02188, PPP1R1A, DLGAP5, SLC22A2, RRM2, ZDHHC19, POMC, WIF1, S100A8, CCL26, DANT2, C9orf50, MEG9, PLAC1, ANLN, MIR2052HG, STAC, PELATON, BIRC5, ASGR2,
LMO1, S100A12, LOC100507144, CNEP1R1P1, CLEC4D, LINC01497, KCNS1, FAM169BP, NNAT, CXCR2, ASB5, RPL21P14, KIF20A, CKAP2L, KRABD1, NKAPL, LGALS12, SLC12A1, FAM111B, LOC101928731, CNN1, LOC442155, SOCS3-DT, PGLYRP1, PNCK,
PCAT2, LINC02015, KIFC1, KIR3DL2, LOC100420423, CTNNA3, POU3F3, GTF2A1L, SYNC, MARCO, FBN3, BIRC7, CCL18, FOSL1, GLIS2-AS1, LRRC10B, RGS4, MTUS1-DT, ACTG2, CIDEC, CNTN6, LMAN1L, SELL, TREML4, LOC93429
